# cholesterol import

Organism: Caenorhabditis elegans
Source: Gene Ontology annotations
Aspect: biological process
Evidence codes: IMP mutant phenotype

The directed movement of cholesterol into a cell or organelle.

Genes annotated directly (1):
- chup-1 (Cholesterol uptake protein 1): involved in, IMP PMID:22479487; IMP (occurs in intestine) PMID:25608867

Identifier: GO:0070508
Synonyms: cholesterol uptake
Parent terms: is a cholesterol transport
